Organism: Saccharomyces cerevisiae S288C
Source: Saccharomyces Genome Database phenotype annotations

Genes whose perturbation gives this phenotype (1):
- PDR5 (ATP-binding cassette multidrug transporter PDR5): null, classical genetics PMID:31294884

Phenotype: resistance to chemicals: decreased (cyproconazole)
Parent terms: is a resistance to chemicals: decreased
